Organism: Mus musculus
Source: miEAA, NPInter precursor

microRNAs (1):
mmu-mir-34a

microRNA set: NONMMUG005196
